# gamete generation

Organism: Homo sapiens
Source: miEAA, miRPathDB GO Biological process mature

microRNAs (17):
hsa-let-7a-2-3p, hsa-let-7g-3p, hsa-miR-101-3p, hsa-miR-126-3p, hsa-miR-133b, hsa-miR-135a-5p, hsa-miR-138-5p, hsa-miR-143-3p, hsa-miR-144-3p, hsa-miR-16-5p, hsa-miR-181a-5p, hsa-miR-205-5p, hsa-miR-21-5p, hsa-miR-214-3p, hsa-miR-378b, hsa-miR-422a, hsa-miR-99a-5p
